Traumatic Intracranial Hemorrhage
Homo sapiens, Rat Genome Database disease ontology annotations

Bleeding within the SKULL induced by penetrating and nonpenetrating traumatic injuries, including hemorrhages into the tissues of CEREBRUM; BRAIN STEM; and CEREBELLUM; as well as into the epidural, subdural and subarachnoid spaces of the MENINGES.

Identifier: DOID:9008598
Synonyms: Traumatic Intracranial Hematoma; Traumatic Intracranial Hematomas; Traumatic Intracranial Hemorrhages
Parent terms: is a Intracranial Hemorrhages; is a Craniocerebral Trauma
Child terms with annotated genes: Subdural Hematoma (10); Traumatic Subarachnoid Hemorrhage (1)
Evidence codes: EXP inferred from experiment

Genes annotated directly (1):
- F7 (coagulation factor VII): EXP from CTD PMID:20370756

Further genes annotated to more specific terms (10):
GP6, PURA, KCNN4, TRPM4, ABCC8, MDM2, EPO, PLAT, ZEB2, SPTLC1
